Compound: Kinome_855
Species: Homo sapiens
Database: DSigDB
Evidence: kinase inhibitor profiling, Roche panel

Targets (1):
- PIM1 (Pim-1 proto-oncogene, serine/threonine kinase): Ki 10.0 nM
